Organism: Homo sapiens
Source: CellMarker 2.0
Tissue: Heart
Condition: normal

Marker genes (2):
- PPARG (peroxisome proliferator activated receptor gamma): experiment (PMID 34550725)
- CEBPA (CCAAT enhancer binding protein alpha): experiment (PMID 34550725)

Cell type: Fat cell, Heart
Cell Ontology: CL:0000136
Papers: Epicardial differentiation drives fibro-fatty remodelingin arrhythmogenic cardiomyopathy. Science translational medicine 2021 (PMID 34550725)
